Organism: Homo sapiens
Source: Enrichr library Elsevier Pathway Collection
Set type: genes taking part in a curated pathway
Resource: http://www.transgene.ru/disease-pathways/

Genes (13):
F10, F2, F5, F7, F8, PLAT, PLG, PROC, PROS1, SERPINA1, SERPINA5, SERPINC1, SERPINE1

Set: Estrogens Procoagulant Effect
